Organism: Homo sapiens
Source: DSigDB
Evidence: text mining of abstracts

Genes named with it (92):
- ABCA1 (ATP binding cassette subfamily A member 1): PMID 21191000, 20210885, 24731625, 22660975, 22971756, 21506109
- AHR (aryl hydrocarbon receptor): PMID 20108032, 21048045, 24144795, 20570689, 20570689
- AKR1B1 (aldo-keto reductase family 1 member B): PMID 19800357, 23363843, 24771694, 20207835, 21216933, 23085378
- ATP1B1 (ATPase Na+/K+ transporting subunit beta 1): PMID 24361508, 23254431, 22493454, 21408144, 22238618, 20351147
- ATP8A2 (ATPase phospholipid transporting 8A2): PMID 23295384, 22363689, 23254431, 20385226, 20534490, 20374431
- AURKB (aurora kinase B): PMID 24018687, 21980431, 24155404, 21316454, 23094262, 22689575
- BCL2 (BCL2 apoptosis regulator): PMID 23536162, 20028813, 20587662, 21181158, 22233804, 22168141
- BCL2L1 (BCL2 like 1): PMID 21181158, 22168141, 21345989, 22305615, 20851109, 20371726
- CASP3 (caspase 3): PMID 21156159, 22547346, 21349266, 21714071, 20832564, 20369072
- CASP8 (caspase 8): PMID 21756905, 22745754, 21339290, 23470529, 23470529, 21119362
- CASP9 (caspase 9): PMID 21156159, 23708668, 20717004, 21181158, 23788428, 23397952
- CBL (Cbl proto-oncogene): PMID 20563322, 24169559, 24169559, 22473497, 21849441, 21099311
- CBLL2 (Cbl proto-oncogene like 2): PMID 23241409, 21900244, 21953463, 23288781, 23962426, 23975864
- CBX8 (chromobox 8): PMID 22493454, 21055460, 20599703, 21628883, 23977195, 23315335
- CCNB1 (cyclin B1): PMID 22444557, 22130797, 23573134, 21918689, 20444961, 22580043
- CDK1 (cyclin dependent kinase 1): PMID 22444557, 24523664, 22130797, 22130797, 21918689, 21918689
- CDT1 (chromatin licensing and DNA replication factor 1): PMID 22238618, 20460432, 21268072, 24584189, 21345989, 21048045
- CYCS (cytochrome c, somatic): PMID 20080135, 21347335, 23536162, 21364655, 21181158, 22040567
- CYP2C8 (cytochrome P450 family 2 subfamily C member 8): PMID 21867498, 20108032, 21048045, 21048045, 22465937, 22465937
- DAND5 (DAN domain BMP antagonist family member 5): PMID 23832230, 20385226, 24309154, 24309154, 24169559, 22455954
- DDR2 (discoidin domain receptor tyrosine kinase 2): PMID 24018687, 19954423, 19954423, 21424117, 22566500, 21967732
- DECR1 (2,4-dienoyl-CoA reductase 1): PMID 20700104, 20522910, 22566500, 22401855, 21893366, 25020446
- EDN1 (endothelin 1): PMID 19878520, 19878520, 20237589, 22483689, 22483689, 23627909
- EEF2 (eukaryotic translation elongation factor 2): PMID 23348423, 23087377, 24049063, 20190073, 22305615
- EGF (epidermal growth factor): PMID 20215718, 22971756, 22301110, 22234305, 23787120, 22689575
- EGFR (epidermal growth factor receptor): PMID 20444542, 22301110, 24484548, 22016493, 23686416, 23411345
- EIF4A1 (eukaryotic translation initiation factor 4A1): PMID 22072789, 21622667, 21593322, 24554781, 22006312, 22305615
- EPHB2 (EPH receptor B2): PMID 22521266, 20042606, 22301110, 22306778, 23500605, 19950198
- ERC2 (ELKS/RAB6-interacting/CAST family member 2): PMID 23006579, 23006579, 22006312, 22006312, 22895718, 19737590
- EREG (epiregulin): PMID 22451019, 23352615, 24785473, 21978374, 23686416
- ESR1 (estrogen receptor 1): PMID 19896987, 20596273, 20237589, 24838692, 21283672, 23685731
- F9 (coagulation factor IX): PMID 23933275, 19878520, 20218907, 19844261, 24785473, 21921418
- HDAC2 (histone deacetylase 2): PMID 20821348, 21346255, 21346255, 21198637, 21624135
- HEBP1 (heme binding protein 1): PMID 24626801, 24626801, 19897490, 22521877, 22511233, 22019695
- HMOX1 (heme oxygenase 1): PMID 20876213, 20844928, 20844928, 23071605, 23071605, 24497084
- HPD (4-hydroxyphenylpyruvate dioxygenase): PMID 23991062, 22459325, 23517619, 22986590, 21621531, 21148147
- HSPA4 (heat shock protein family A (Hsp70) member 4): PMID 20519062, 21592617, 23121472, 24231468, 22647551, 23584637
- IDE (insulin degrading enzyme): PMID 19906679, 19906679, 21816165, 24010570, 23147208, 22372491
- IFNA1 (interferon alpha 1): PMID 21316405, 21677781, 21562857, 23872229, 20585034, 24036213
- IGFBP1 (insulin like growth factor binding protein 1): PMID 22554925, 21816165, 21816165, 21967732, 23942851, 23942851
- IL6 (interleukin 6): PMID 20630498, 22442340, 23144154, 23144154, 21954831, 23262029
- INS (insulin): PMID 24731625, 23100361, 21513489, 22521266, 24855105, 22240897
- IRF6 (interferon regulatory factor 6): PMID 20080759, 22855279, 22514278, 23071605, 24036213, 22319556
- ISYNA1 (inositol-3-phosphate synthase 1): PMID 23454593, 21516132, 22442340, 20648920, 22201994, 21445535
- LEP (leptin): PMID 22964970, 24405299, 24058635, 20363880, 23263654, 20868760
- LNPEP (leucyl and cystinyl aminopeptidase): PMID 20582727, 23769872, 20884291, 20218907, 19843871
- MAP3K1 (mitogen-activated protein kinase kinase kinase 1): PMID 22026649, 23237828, 20351270, 21350193, 20432452, 21515814
- MAPK3 (mitogen-activated protein kinase 3): PMID 24039256, 23712000, 22660975, 22026649, 22971756, 23490586
- MMP2 (matrix metallopeptidase 2): PMID 23573134, 24667088, 20126997, 24085323, 24190483
- MMP9 (matrix metallopeptidase 9): PMID 23573134, 24667088, 24667088, 24773508, 21428909, 20126997
- MMVP1 (myxomatous mitral valve prolapse 1): PMID 21454489, 23042455, 21903942, 21325828, 20851109
- MPO (myeloperoxidase): PMID 22024830, 21415860, 22198289, 24902944, 24902944
- MTG1 (mitochondrial ribosome associated GTPase 1): PMID 21653876, 20534490, 21205822, 21255728, 23087377, 22102901
- MTOR (mechanistic target of rapamycin kinase): PMID 21149576, 22353876, 21825107, 24855105, 23240565, 22689575
- NFKB1 (nuclear factor kappa B subunit 1): PMID 22302392, 20385226, 20369072, 20536739, 20028813, 21346255
- NFKB2 (nuclear factor kappa B subunit 2): PMID 23454593, 21691254, 21516132, 20716444, 22183712, 20432452
- NONO (non-POU domain containing octamer binding): PMID 21255728, 21255728, 21574961, 21574961, 22606244
- NR3C1 (nuclear receptor subfamily 3 group C member 1): PMID 23349769, 23493285, 21938403, 21328982, 22235919, 21928335
- NSG1 (neuronal vesicle trafficking associated 1): PMID 24584189, 20657652, 22484732, 21978374, 21278055
- OPTN (optineurin): PMID 20630498, 23179589, 21283672, 22943204, 24405299, 22183712
- PCNA (proliferating cell nuclear antigen): PMID 22130797, 22692005, 24098681, 24098681, 24646893, 21918689
- PLAU (plasminogen activator, urokinase): PMID 20587662, 23227251, 23805861, 19855086, 24378333, 24057571
- POLD4 (DNA polymerase delta 4, accessory subunit): PMID 22660975, 21545585, 21903942, 20716444, 21303922, 21325828
- PPARG (peroxisome proliferator activated receptor gamma): PMID 20153315, 22085560, 21849441, 20038583, 20038583, 20038583
- PRDX2 (peroxiredoxin 2): PMID 21593322, 22788839, 22261922, 20460432, 21585341, 21871537
- PRRT2 (proline rich transmembrane protein 2): PMID 21593322, 23500605, 20861250, 22940282, 21458410, 21393419
- PTGS1 (prostaglandin-endoperoxide synthase 1): PMID 20630498, 20006666, 22902539, 22902539, 21440540, 21440540
- RAC1 (Rac family small GTPase 1): PMID 22760527, 20368346, 22588522, 24446161, 23411345, 20339118
- RAF1 (Raf-1 proto-oncogene, serine/threonine kinase): PMID 23213349, 19950198, 23994618, 20688159, 19737590
- RIPK1 (receptor interacting serine/threonine kinase 1): PMID 24113711, 21339290, 21697465, 21697465, 24098568, 24098568
- RNASEH2A (ribonuclease H2 subunit A): PMID 21148191, 22442340, 21995960, 21849441, 21303922, 21303922
- ROCK1 (Rho associated coiled-coil containing protein kinase 1): PMID 22349508, 19800357, 21856814, 20091742, 23670202, 23094262
- ROS1 (ROS proto-oncogene 1, receptor tyrosine kinase): PMID 23526224, 21055460, 24027419, 22019695, 21764057, 22425709
- SETD2 (SET domain containing 2, histone lysine methyltransferase): PMID 20153315, 20889502, 20178462, 21653687, 23088526, 23088607
- SGSM3 (small G protein signaling modulator 3): PMID 23213349, 22521266, 21148485, 21325828, 20351270, 21256190
- SLC25A20 (solute carrier family 25 member 20): PMID 22052974, 23171546, 22792408, 21328982, 20237589, 20208394
- SLC2A4 (solute carrier family 2 member 4): PMID 21191000, 25078495, 21497640, 21939653, 22610671, 24316531
- SLC7A1 (solute carrier family 7 member 1): PMID 20218907, 22925890, 23584637, 21034746, 21893366, 20453163
- SPARC (secreted protein acidic and cysteine rich): PMID 22006312, 22895718, 22895718, 24192288, 21624135
- STAT1 (signal transducer and activator of transcription 1): PMID 23832230, 21677781, 24759061, 20585034, 22121136, 21749909
- STAT3 (signal transducer and activator of transcription 3): PMID 22562121, 22121136, 24584189, 23144154, 21749909, 21954831
- TAOK1 (TAO kinase 1): PMID 20702393, 21691254, 22696686, 23097217, 21346255, 20432452
- TAS2R62P (taste 2 receptor member 62, pseudogene): PMID 23866609, 20171949, 22496554, 22496554, 22496554
- TNF (tumor necrosis factor): PMID 20385226, 19709659, 20369072, 24970122, 20630498, 20536739
- TP53 (tumor protein p53): PMID 24798576, 21467739, 23300602, 21167122, 21167122, 22590546
- TRAPPC9 (trafficking protein particle complex subunit 9): PMID 24466178, 24466178, 20868760, 20126997, 24190483
- TYRP1 (tyrosinase related protein 1): PMID 22363689, 22547346, 21749700, 21749700, 20178462, 22209981
- UBE2K (ubiquitin conjugating enzyme E2 K): PMID 24113711, 22514278, 21953463, 23288781, 23975864, 22850893
- UPF1 (UPF1 RNA helicase and ATPase): PMID 22025558, 21749700, 20946641, 24163313, 21921418
- VDR (vitamin D receptor): PMID 21283672, 21458410, 23263654, 23263654, 21890490
- VEGFA (vascular endothelial growth factor A): PMID 21868397, 21653687, 23088607, 24176035, 21628883
- YWHAG (tyrosine 3-monooxygenase/tryptophan 5-monooxygenase activation protein gamma): PMID 20608983, 21900244, 24771694, 23432726, 22785534, 21624135

Compound: cycloheximide
